# Familial glucocorticoid deficiency

Organism: Homo sapiens
Source: Orphanet rare diseases and associated genes

Familial glucocorticoid deficiency (FGD) is a group of primary adrenal insufficiencies characterized clinically by neonatal hyperpigmentation, hypoglycemia, failure to thrive, and recurrent infections, and biochemically by glucocorticoid deficiency without mineralocorticoid deficiency.

Associated genes (5):
- TXNRD2 (thioredoxin reductase 2): disease-causing germline mutation(s) (loss of function), PMID:24601690
- MRAP (melanocortin 2 receptor accessory protein): disease-causing germline mutation(s), PMID:15654338 PMID:17893271 PMID:20427498
- MC2R (melanocortin 2 receptor): disease-causing germline mutation(s), PMID:8069303 PMID:17128564 PMID:18492762
- NNT (nicotinamide nucleotide transhydrogenase): disease-causing germline mutation(s), PMID:22634753
- STAR (steroidogenic acute regulatory protein): candidate gene tested, (not yet assessed) PMID:19773404

Identifier: ORPHA:361
Parent terms: is a Rare syndromic intellectual disability without multiple congenital anomalies/dysmorphic syndrome; is a Genetic chronic primary adrenal insufficiency
